# Valproic acid pathway

Organism: Homo sapiens
Source: miEAA, miRPathDB WikiPathways mature

microRNAs (2):
hsa-miR-143-3p, hsa-miR-6889-3p
